Organism: Danio rerio
Source: Alliance of Genome Resources curated wild-type expression
Aspect: zebrafish anatomy

Genes expressed here (29):
- dre-mir-221 (microRNA 221): (Adult, RNA in situ) PMID:17711588
- anos1b (anosmin 1b): (Adult, RNA in situ) PMID:22472058
- cadm4 (cell adhesion molecule 4): (Adult, RNA in situ) PMID:18095341
- cadm2a (cell adhesion molecule 2a): (Adult, RNA in situ) PMID:18095341
- otpa (orthopedia homeobox a): (Adult, immunohistochemistry) PMID:24127437
- htr1d (5-hydroxytryptamine receptor 1D): (Adult, RNA in situ) PMID:18839395
- cadm1a (cell adhesion molecule 1a): (Adult, RNA in situ) PMID:18095341
- nts (neurotensin): (Adult, RNA in situ) PMID:25421126; (Larval:Day 4, RNA in situ) PMID:25421126; 1 more
- cadm1b (cell adhesion molecule 1b): (Adult, RNA in situ) PMID:18095341
- smim20 (small integral membrane protein 20): (Adult, RNA in situ) PMID:33385537
- prl2 (prolactin 2): (Adult, RNA in situ) PMID:19584915
- crhb (corticotropin releasing hormone b): (Adult, RNA in situ) PMID:17436299
- gdnfa (glial cell derived neurotrophic factor a): (Adult, immunohistochemistry) PMID:18072082; (Adult, RNA in situ) PMID:18072082
- hsd11b2 (hydroxysteroid 11-beta dehydrogenase 2): (Adult, RNA in situ) PMID:23042946
- cadm2b (cell adhesion molecule 2b): (Adult, RNA in situ) PMID:18095341
- cyp19a1b (cytochrome P450 family 19 subfamily A member 1b): (Adult, immunohistochemistry) PMID:15803511; (Adult, RNA in situ) PMID:15474538; 2 more
- oxt (oxytocin): (Adult, immunohistochemistry) PMID:24127437
- th2 (tyrosine hydroxylase 2): (Adult, RNA in situ) PMID:20123022; (Juvenile:Days 30-44, RNA in situ) PMID:20017209
- tac3a (tachykinin precursor 3a): (Adult, RNA in situ) PMID:22430310
- avp (arginine vasopressin): (Adult, immunohistochemistry) PMID:24127437; (Juvenile:Days 30-44, immunohistochemistry) PMID:18330923; 1 more
- anos1a (anosmin 1a): (Adult, RNA in situ) PMID:22472058
- ddc (dopa decarboxylase): (Juvenile:Days 30-44, RNA in situ) PMID:20017209
- kiss1ra (KISS1 receptor a): (Adult, immunohistochemistry) PMID:31471710
- gad1b (glutamate decarboxylase 1b): (Adult, RNA in situ) PMID:19673006; (Adult, RNA in situ) PMID:25421126
- cadm3 (cell adhesion molecule 3): (Adult, RNA in situ) PMID:18095341
- th (tyrosine hydroxylase): (Juvenile:Days 30-44, immunohistochemistry) PMID:20017209; (Juvenile:Days 30-44, RNA in situ) PMID:20017209; 1 more
- adra2a (adrenoceptor alpha 2A): (Adult, immunohistochemistry) PMID:18300261
- prok2 (prokineticin 2): (Adult, RNA in situ) PMID:20102264
- slc6a3 (solute carrier family 6 member 3): (Juvenile:Days 30-44, RNA in situ) PMID:20017209

Structure: magnocellular preoptic nucleus
Diencephalic nucleus that is dorsal to the caudal parvocellular preoptic nucleus. From Neuroanatomy of the Zebrafish Brain.
Identifier: ZFA:0000248
Synonyms: magnocellular preoptic nuclei
Parent terms: is a diencephalic nucleus; part of preoptic area
Child terms with annotated genes: gigantocellular part of magnocellular preoptic nucleus (2)
